Organism: Drosophila melanogaster
Source: ChIP-Atlas target genes
Method: ChIP-seq peaks within 1 kb of the transcription start site, averaged over public experiments; at most 1,000 genes are listed

Genes ranked by mean peak score (1000):
ORY, CG33229, CG17698, RpL36A, Megf8, RpL26, RpL19, CG3776, Tango14, capt, RpS26, CG1513, CG3902, tea, Tat, CG2218, CG15533, twf, Abi, Not1, Nt5c, RpL7, Ripalpha, spn-F, CG1750,
CG9467, CG8526, trc, CG32221, RpL23, CG13531, ncm, glec, l(3)psg2, Men-b, CG6051, Ire1, Mrm2, Shc, RYBP, MBD-like, CG7747, Atg9, AP-1mu, RpS20, CG17271, inc, Fpps, CG7745, twr,
CG1307, imd, Dp1, Rcd5, CG11593, DEF8, DCTN4-p62, beag, Ada, Snx17, spn-B, Cnx99A, rgr, Lnpk, TM9SF4, thoc7, Dis3l2, crok, CG6583, Prtl99C, Atg16, CG31636, Ube4A, Rab2, Mob4,
Capr, Spt3, DCAF12, CG5828, Ltn1, garz, CG9300, CG8841, Diap2, bug, bbc, l(1)G0320, Hrb98DE, Srp68, CG31365, CG8155, Arf6, His4:CG33909, His4:CG33905, His4:CG33903, His4:CG33901, His4:CG33889, His4:CG33887, His4:CG33885, His4:CG33883,
His4:CG31611, PGS1, TM9SF3, mthl2, ncd, ca, RpS7, Sirt2, CG4360, CG8312, bocks, klar, Rab10, CG17068, RpL30, NUCB1, pnut, Taf4, shg, Brr2, CG10516, RpL8, RpS15, CG7650, His3:CG33866,
His3:CG33863, His3:CG33860, His3:CG33857, His3:CG33854, His3:CG33851, His3:CG33848, His3:CG33845, His3:CG33842, His3:CG33839, His3:CG33836, His3:CG33833, His3:CG33830, His3:CG33827, His3:CG33824, His3:CG33821, His3:CG33818, His3:CG33815, His3:CG33812, His3:CG33809, His3:CG33806, His3:CG33803, His3:CG31613, BORCS6, Pgant5, pix,
CG14795, CtBP, Stt3B, CG11839, RpLP0, CG7130, Slu7, Pkc98E, Idi, AP-2sigma, Ipp, TfIIA-L, pll, VhaAC45, Clc, Gnptab, CG17233, gwl, Trissin, obe, Prp18, CG6013, CG9536, fl(2)d, CG13339,
Uck, CG34290, row, GlcT, CG2921, RpS28a, Mgat2, l(3)04053, CG7369, CG8031, CG11656, RpLP2, ATPsynE, Afti, S6kII, CG43273, Kaz, Grip84, car, Pbgs, RpS28b, p115, ND-MNLL, CG45089, CG10274,
RpL6, Noa36, Zif, CG9727, RpS4, trem, idc, Sec13, DCTN3-p24, ATPsynCF6, smo, Cul5, CG17078, Bicra, Pgi, lin, Psa, wls, Psn, Las, Adck5, SsRbeta, Rop, Ras64B, CG4619,
Arglu1, Datp, RIC-3, Sou, vsg, SH3PX1, Sce, CG14621, Mob2, MBD-R2, DUBAI, CG11248, Als2, stc, CG10492, CG15117, botv, CG8230, CG8818, CG8569, Tom7, babo, eIF3f1, RpS11, sinu,
CG9951, CG11811, Sym, Madm, Axn, RIOK2, GlnRS, Rev1, MED30, CG3402, Gdi, Dhx15, cos, CG33298, Tfb1, Tom40, S, RpL11, mRpS26, CG13698, ast, Rnf146, AGO2, ox, Dgkepsilon,
Idh3a, CoRest, Pka-R2, CG12128, CG3548, ATPsynF, eIF2A, yps, glo, COX5A, CG15525, CG11504, hrg, Rack1, mts, mRpL55, ATPsynD, Tnpo-SR, Snapin, mRNA-cap, HemK2, CG7239, CG14005, CG11970, Stt3A,
bves, atl, mRpL36, CG7550, Adss, CG6686, Ipk2, cold, CG5445, ergic53, mRpL4, CG4440, His4:CG33881, His4:CG33879, His4:CG33877, Smn, Past1, nxf2, trbl, Adsl, PIG-F, Lon, dgt1, Fsn, Dp,
Pdhb, alpha-Man-Ib, Trc8, Spps, CG13609, Gss2, Gss1, CG1582, CG15208, Rbpn-5, lost, Smyd5, Oga, Snp, Polr3D, mus304, CG44249, CG7556, CG7453, CG10979, Dph4, Mgat1, CG43308, Eip63E, yata,
CG7379, ATPsyngamma, mod, krz, Ns1, mRpS11, CG8892, CG34126, Prosalpha3, CG10543, Tmem18, Rpn6, ave, zip, uzip, csw, morgue, Elp3, red, Pp1alpha-96A, Sos, Nedd4, Edc3, E(bx), CG3793,
Saf6, Pex12, CG6136, Ccm3, VhaPPA1-1, Prosbeta3, oxt, ksr, Iru, CG13807, ND-ACP, Naus, mRpS22, Vps37B, pbl, CG8281, CG14641, phol, comm, CG3552, Taf6, emc, Dis3, Rrp5, ash1,
CG5916, Mic26-27, CG32599, Kpc2, CG14657, wdb, pins, CG7536, Ada3, CG8728, CG6418, CG30380, Blos4, CG10413, RpS21, Polr2C, GatC, PolG2, CG3104, CG2991, eEF1alpha1, CG34117, Ten-m, MED22, Lztr1,
CG43867, rept, Pgant35A, mRpL21, CG31548, CG12170, Mkp3, Lipt1, CG42837, Slh, oaf, Ask1, PSMG1, CG34163, Rpn1, mRF1, CG9426, CG3662, CG31223, CG7011, Sin1, CG17385, CG12081, S6k, kri,
loco, CG8314, His4:CG33899, His4:CG33897, His4:CG33895, His4:CG33893, His4:CG33891, Tnks, stmA, RASSF8, Afg3l2, l(3)05822, snRNP-U1-70K, mbo, His4:CG33869, Ddx56, Hinfp, CG13364, BTBD9, Atg8a, tinc, CG44242, caly, Alg1, mEFTu2,
CG4610, slmo, mtm, IPIP, CG34179, tank, dor, CG10286, Alas, mfrn, RtGEF, ND-B14, La, Scm, Scamp, rdx, Dh44, Ahcy, CG12121, trsn, Pef, ssh, Nmnat, Mo25, Drat,
Cyt-b5, Elp4, Kdm5, BEAF-32, Tusp, S6KL, dsd, CG6961, CG30020, Rtf1, Phax, Mys45A, CG11007, hyx, hng1, Isha, msn, PpV, PAN2, AIMP1, TBC1D5, rad50, mRpS29, Pif1B, Pif1A,
CCT7, Tes, qkr54B, LeuRS, CG17593, CG31637, Su(var)3-9, Set, eIF2gamma, CG11403, rno, mri, mRpS16, cg, JMJD6, Muted, CG7518, CG7071, CG44194, CG17327, CG12343, CG12325, Zaf1, CG14711, l(2)05714,
CG31789, CG3356, HBS1, CG12025, RpL37-1, RfC38, CG4751, CG33695, Qsox1, Prosbeta2R2, Mer, Hmu, CG1116, bigmax, ZnT77C, Shark, ND-39, Calr, TMEM216, Rheb, Rh4, CG2931, Tmem131, ATPCL, Nacalpha,
Rs1, RagC-D, siz, NC2beta, Ankrd49, CG10581, PTPMT1, Hrd3, CG1764, CG1622, Fim, bon, Syx18, Sbat, CG17841, RabGGTb, CG10435, VhaM9.7-b, Snap24, COX8, CG8478, CG6607, CG16888, Lipt2, CG14650,
RpS9, ssp, SCAR, kin17, CG3065, CG10904, ATPsynG, kappaB-Ras, CG30503, Ube3a, smg, rho-7, Pitslre, CG8298, CG7600, CG5087, CG4042, Spec2, RpL13A, snRNP-U1-C, jagn, gukh, Fic, CG2082, abo,
Rubicon, Ssadh, EMC2B, CG42724, pyd, Polr2J, Pmi, PGRP-LD, Myt1, IntS2, clu, CG8441, CG15141, brm, Arl1, Tak1, CG6833, CG17574, Trf, MED20, Dhod, Cks85A, Sys1, wake, E(spl)mbeta-HLH,
CG7182, Spn88Eb, Mau2, fs(2)ltoPP43, Scgbeta, CG17202, His4:CG33907, bisc, Tab2, mip40, Nup75, nes, MED9, CG42518, Eno, CG31937, CG15118, CG15111, CtsB, amrt, Ttc19, Pgant1, Acn, Xpac, brn,
MED19, CG7430, CG5510, CG5003, CG2224, CDase, ND-B18, hiw, Der-1, Gp93, CG4612, Brca2, RpLP1, lwr, CG13690, Arpc4, His3.3A, CG14036, vret, Sec20, HP1c, dgrn, wds, CG13760, Vps52,
CG8677, Atg18b, mRpL22, if, spas, Miro, chm, Usp47, usp, THG, Rnmt, fend, CG4313, CG17721, Arfip, Alg3, Galphaq, CG10565, Glg1, GATAd, CG12194, Klp10A, ERp44, CG3632, Fitm,
CG14829, BHD, betaCOP, AlaRS-m, U4-U6-60K, QIL1, CG7564, Spp, nAChRbeta3, Tmem43, lncRNA:CR32368, CycT, CG10254, ND-B14.7, Xrcc2, Vha55, Snx3, Pgant7, Tmf, CG14435, RpS30, His4:CG33875, His4:CG33873, His4:CG33871, viaf,
Es2, CG15347, ND-51, CG13994, mRpL53, CG33155, CG17343, AGO1, Mms19, Kat60, Tsp26A, zyd, sta, neur, UQCR-C2, PCNA2, Fem-1, ERp60, CG10366, Srp54, Sec24CD, Etl1, RpS24, jub, CG3732,
RpL3, Git, Elp2, Dlc90F, CG6693, CG3815, CG15891, MED7, Cap-H2, CG7394, unc-5, CG7218, Cbp20, lap, CG10055, CaBP1, Rap1, Rac1, Ocrl, eIF2Bepsilon, Acat2, Tapdelta, ZIPIC, Smg6, Rpp20,
COX6B, CG33932, CG18809, Prosbeta7, rux, pns, CG12091, Not10, DnaJ-1, CG10600, Rbp1, mRpL37, geminin, CG13919, alphaCOP, Vps29, Tfb4, Rpn7, GAPcenA, bic, AP-2mu, Toll-7, CG32939, CG18542, CG11999,
CG1161, RagA-B, VhaSFD, Snap29, shu, CG5554, CG10171, RhoGAP92B, pit, Fadd, eEF1gamma, CG6015, CG45099, Hr96, EMC6, ric8a, Pp2B-14D, vig2, TTLL5, CG4645, CG31510, Brms1, CG6621, Art7, CG8206,
CG6565, CG11679, Bdp1, eca, crim, CG9444, Lac, cue, RabGGTa, CG12929, Vang, Unc-115b, Sf3b1, p24-2, Nle, pr, neb, CG4676, CG1529, CG12942, cag, sl, alphaTub84B, Pi4KIIIalpha, brv3,
CG31687, CG31683, CG18858, Su(var)3-7, Ravus, PEK, Atx2, Rpt2, l(2)k09022, CG13599, Moca-cyp, Gfat2, beta-Spec, CG7872, CG11178, cerv, NtR, l(2)37Cd, l(2)37Cb, GM130, CG3358, CG10949, Arpc2, wdn, RhoGAP100F,
FeCH, pzg, MED17, CG12974, CG12321, jet, Eip75B, Bx42, Arfrp1, TfIIEalpha, TFAM, Sk2, scramb2, His2B:CG33910, His2B:CG33902, His2B:CG17949, CG5412, CG2076, CG14618, und, tweek, Taf11, SMC5, dgt3, CRIF,
osi, inaE, CG7728, CG6664, sick, Vhl, CG9067, Atg13, M1BP, CG8202, Tbp, SCCRO4, Pex23, Rat1, Gclm, CG17625, Polr1F, Sps1, Orai, Lpt, conv, CG5339, CG12024, cathD, tsh,
Ubc2, Tctp, SdhC, Naa60, GCS2beta, CG5131, YME1L, asrij, dmpd, PGAP5, Pbp95, wge, tral, sti, RpS3, Dbp45A, CG4281, CG13742, Ublcp1, sav, psidin, PIG-L, XRCC1, CG3309, CG12163,
Rrp42, Prosbeta1, PIG-N, mRpL42, Eogt, CG32679, Bub1, Nin, sqd, Faf2, EloC, CG11964, pelo, CG5641, CG5245, CG45086, px, CG9933, cmb, CG9107, Sec71, CG42271, Aatf, Hph, CG9776

Factor: tin (tinman)
